Organism: Mus musculus
Source: miEAA, miRTarBase mature

microRNAs (4):
- mmu-miR-10b-5p
- mmu-miR-706
- mmu-miR-339-5p
- mmu-miR-10a-5p

microRNA set: Gm4925
